Gene set: Superior vena cava syndrome
Species: Homo sapiens
Database: Enrichr library Rare Diseases AutoRIF Gene Lists
Set type: genes associated with a disease
Resource: https://amp.pharm.mssm.edu/geneshot/

Genes (156):
MED1, MYC, ABO, STRADA, CD19, HNF1B, PAH, CD5, CD4, MALL, BAX, TIA1, AGER, PHB1, POMC, POLI, IK, HP, RHO, CHAD, GRP, TES, HIRA, CD34, MEN1,
FGFR1, EVC, PVR, BAD, AFP, PDGFB, NCAM1, PKHD1, TNC, GPT, EGFR, PTS, BOLL, TG, STAM, DST, ITCH, REN, POLE, HLA-B, PTGS2, ARSA, EVC2, PAX5, STRAP,
PDGFRB, FAU, CEACAM5, EMB, CASP3, FOXP1, ZFPM2, AUH, EN2, NMS, KIT, F2, PIP, CFD, DAP, APCS, FES, TTPA, CHIA, BCR, C5, ECD, SERPING1, MIP, ERG,
CD22, CAD, BRAF, PDGFRA, TNN, NSF, GAN, AVP, SMS, ELL, DPT, CENPB, C6, EGF, ENDOU, SLC29A3, RBM10, SLK, HMGB1, NKX2-5, PTPRC, SRI, CRH, GALE, MPL,
PTHLH, BLM, LYN, TEC, ANG, CD79A, CCS, GEM, CRP, CEL, CD1A, ADM, AVEN, NODAL, MSN, POPDC1, CD7, CD2, CD33, C3, MUSK, RAN, LHX1, DDIT3, CLC,
MKKS, HAND2, TNF, IRF4, COL1A1, CPO, NKX2-1, KY, COIL, AGA, ASL, GATA4, MARS1, HPN, ADAR, TBX3, MAL, S100A12, APC, EFS, PTER, OAT, TBX5, MUM1, INHA,
MCPH1, C2, BRD4, RHOH, ACE, SCT
